# FERM, C-terminal PH-like domain

Organism: Homo sapiens
Source: Harmonizome dataset InterPro Predicted Protein Domain Annotations
Set type: protein domain
Association: protein-protein domain associations by sequence similarity to domain signatures
Measurement: association by computational motif search

Genes (25):
- EPB41 (erythrocyte membrane protein band 4.1)
- EPB41L1 (erythrocyte membrane protein band 4.1 like 1)
- EPB41L2 (erythrocyte membrane protein band 4.1 like 2)
- EPB41L3 (erythrocyte membrane protein band 4.1 like 3)
- EPB41L4A (erythrocyte membrane protein band 4.1 like 4A)
- EPB41L4B (erythrocyte membrane protein band 4.1 like 4B)
- EPB41L5 (erythrocyte membrane protein band 4.1 like 5)
- EZR (ezrin)
- FARP1 (FERM, ARH/RhoGEF and pleckstrin domain protein 1)
- FARP2 (FERM, ARH/RhoGEF and pleckstrin domain protein 2)
- FRMD3 (FERM domain containing 3)
- FRMD4A (FERM domain containing 4A)
- FRMD4B (FERM domain containing 4B)
- FRMD5 (FERM domain containing 5)
- FRMD6 (FERM domain containing 6)
- FRMD7 (FERM domain containing 7)
- FRMPD2 (FERM and PDZ domain containing 2)
- MSN (moesin)
- NF2 (NF2, moesin-ezrin-radixin like (MERLIN) tumor suppressor)
- PTPN13 (protein tyrosine phosphatase non-receptor type 13)
- PTPN14 (protein tyrosine phosphatase non-receptor type 14)
- PTPN21 (protein tyrosine phosphatase non-receptor type 21)
- PTPN3 (protein tyrosine phosphatase non-receptor type 3)
- PTPN4 (protein tyrosine phosphatase non-receptor type 4)
- RDX (radixin)

Link: https://www.ebi.ac.uk/interpro/entry/IPR018980
